ATP-dependent diacylglycerol kinase activity
Gallus gallus, Gene Ontology annotations

Catalysis of the reaction: a 1,2-diacyl-sn-glycerol + ATP = a 1,2-diacyl-sn-glycero-3-phosphate + ADP + H+.

Identifier: GO:0004143
Synonyms: diacylglycerol kinase activity (ATP)
Parent terms: is a lipid kinase activity; is a phosphotransferase activity, alcohol group as acceptor
Aspect: molecular function
Evidence codes: IBA biological aspect of ancestor; IEA electronic annotation

Genes annotated directly: enables, IEA; IBA (11):
- AGK (acylglycerol kinase)
- DGKE (diacylglycerol kinase epsilon)
- DGKA (diacylglycerol kinase alpha)
- DGKK (diacylglycerol kinase eta)
- DGKG (diacylglycerol kinase gamma)
- DGKI (diacylglycerol kinase iota)
- DGKQ (diacylglycerol kinase theta)
- DGKD (diacylglycerol kinase delta)
- DGKZ (diacylglycerol kinase zeta)
- DGKH (diacylglycerol kinase eta)
- DGKB (diacylglycerol kinase beta)
